Organism: Homo sapiens
Source: Harmonizome dataset CTD Gene-Chemical Interactions
Set type: chemical
Association: gene-chemical associations by manual literature curation
Measurement: association by literature curation

Genes (121):
- GIP (gastric inhibitory polypeptide)
- ADIPOQ (adiponectin, C1Q and collagen domain containing)
- VIP (vasoactive intestinal peptide)
- CD3E (CD3 epsilon subunit of T-cell receptor complex)
- PDE7A (phosphodiesterase 7A)
- DRD1 (dopamine receptor D1)
- ARRB2 (arrestin beta 2)
- HCAR2 (hydroxycarboxylic acid receptor 2)
- GHRH (growth hormone releasing hormone)
- SLC2A5 (solute carrier family 2 member 5)
- OPRM1 (opioid receptor mu 1)
- F2R (coagulation factor II thrombin receptor)
- PPARGC1A (PPARG coactivator 1 alpha)
- CNR1 (cannabinoid receptor 1)
- FSHB (follicle stimulating hormone subunit beta)
- PTGS2 (prostaglandin-endoperoxide synthase 2)
- CGB3 (chorionic gonadotropin subunit beta 3)
- GPBAR1 (G protein-coupled bile acid receptor 1)
- STAR (steroidogenic acute regulatory protein)
- CDKN1B (cyclin dependent kinase inhibitor 1B)
- PDE11A (phosphodiesterase 11A)
- CCKBR (cholecystokinin B receptor)
- ESR2 (estrogen receptor 2)
- LIPE (lipase E, hormone sensitive type)
- PTGER3 (prostaglandin E receptor 3)
- F2RL1 (F2R like trypsin receptor 1)
- GSK3B (glycogen synthase kinase 3 beta)
- HNF4A (hepatocyte nuclear factor 4 alpha)
- CFTR (CF transmembrane conductance regulator)
- CARM1 (coactivator associated arginine methyltransferase 1)
- INHBA (inhibin subunit beta A)
- AHR (aryl hydrocarbon receptor)
- CYP7B1 (cytochrome P450 family 7 subfamily B member 1)
- ADRA1B (adrenoceptor alpha 1B)
- TNF (tumor necrosis factor)
- CREBBP (CREB binding lysine acetyltransferase)
- GCG (glucagon)
- WNT5A (Wnt family member 5A)
- CEBPB (CCAAT enhancer binding protein beta)
- BRAF (B-Raf proto-oncogene, serine/threonine kinase)
- VIPR2 (vasoactive intestinal peptide receptor 2)
- HTR7 (5-hydroxytryptamine receptor 7)
- SLC4A2 (solute carrier family 4 member 2)
- CSK (C-terminal Src kinase)
- CRH (corticotropin releasing hormone)
- PRKAR2B (protein kinase cAMP-dependent type II regulatory subunit beta)
- ZFP36L2 (ZFP36 like 2 zinc finger CCCH-type)
- POMC (proopiomelanocortin)
- CNR2 (cannabinoid receptor 2)
- PLA2G4A (phospholipase A2 group IVA)
- SLC22A8 (solute carrier family 22 member 8)
- TSHB (thyroid stimulating hormone subunit beta)
- CCND1 (cyclin D1)
- IER3 (immediate early response 3)
- GRK2 (G protein-coupled receptor kinase 2)
- AVPR2 (arginine vasopressin receptor 2)
- PRL (prolactin)
- ADRB1 (adrenoceptor beta 1)
- HRH2 (histamine receptor H2)
- DISC1 (DISC1 scaffold protein)
- CXCL8 (C-X-C motif chemokine ligand 8)
- CRHR1 (corticotropin releasing hormone receptor 1)
- DRD4 (dopamine receptor D4)
- CREB1 (cAMP responsive element binding protein 1)
- PDE9A (phosphodiesterase 9A)
- EGFR (epidermal growth factor receptor)
- ABCC4 (ATP binding cassette subfamily C member 4 (PEL blood group))
- ESR1 (estrogen receptor 1)
- ARNT (aryl hydrocarbon receptor nuclear translocator)
- LHCGR (luteinizing hormone/choriogonadotropin receptor)
- TRPV4 (transient receptor potential cation channel subfamily V member 4)
- CGA (glycoprotein hormones, alpha polypeptide)
- GIPR (gastric inhibitory polypeptide receptor)
- ADCYAP1 (adenylate cyclase activating polypeptide 1)
- ADRB2 (adrenoceptor beta 2)
- GLP1R (glucagon like peptide 1 receptor)
- PDE10A (phosphodiesterase 10A)
- PTMA (prothymosin alpha)
- ADM (adrenomedullin)
- CYP1B1 (cytochrome P450 family 1 subfamily B member 1)
- OAT (ornithine aminotransferase)
- F2RL3 (F2R like thrombin or trypsin receptor 3)
- PDE4B (phosphodiesterase 4B)
- CALCA (calcitonin related polypeptide alpha)
- IL12A (interleukin 12A)
- CD3G (CD3 gamma subunit of T-cell receptor complex)
- SOCS3 (suppressor of cytokine signaling 3)
- HRH1 (histamine receptor H1)
- HRH3 (histamine receptor H3)
- LHB (luteinizing hormone subunit beta)
- PTHLH (parathyroid hormone like hormone)
- HTR6 (5-hydroxytryptamine receptor 6)
- HTR1A (5-hydroxytryptamine receptor 1A)
- TSHR (thyroid stimulating hormone receptor)
- SCT (secretin)
- RAP1B (RAP1B, member of RAS oncogene family)
- LEP (leptin)
- PTGDR2 (prostaglandin D2 receptor 2)
- ABCA1 (ATP binding cassette subfamily A member 1)
- HCAR3 (hydroxycarboxylic acid receptor 3)
- EPO (erythropoietin)
- CCL3 (C-C motif chemokine ligand 3)
- PDE7B (phosphodiesterase 7B)
- GNAS (GNAS complex locus)
- PTGIR (prostaglandin I2 receptor)
- DKK1 (dickkopf Wnt signaling pathway inhibitor 1)
- PRKAR2A (protein kinase cAMP-dependent type II regulatory subunit alpha)
- IL1B (interleukin 1 beta)
- NOG (noggin)
- PDE8A (phosphodiesterase 8A)
- IL12B (interleukin 12B)
- DRD2 (dopamine receptor D2)
- NDUFB11 (NADH:ubiquinone oxidoreductase subunit B11)
- PROK1 (prokineticin 1)
- ADRB3 (adrenoceptor beta 3)
- PDE8B (phosphodiesterase 8B)
- CYP17A1 (cytochrome P450 family 17 subfamily A member 1)
- GDNF (glial cell derived neurotrophic factor)
- AVP (arginine vasopressin)
- AQP5 (aquaporin 5)
- CSF3 (colony stimulating factor 3)

Set: Cyclic AMP
Link: http://ctdbase.org/detail.go?type=chem&acc=D000242
